Transcription factor: TFAP4 (transcription factor AP-4) (part 3 of 7)
Species: Homo sapiens
Database: UniBind robust binding sites
Method: ChIP-seq peaks with a well-placed motif match, within 1000 bases of a transcription start site; from most of the collection's experiments

Genes with a site, most supported first, continued:
NSFL1C, STK35, NOP56, MIR1292, PCED1A, VPS16, MRPS26, ATRN, ENSG00000274949, AL356414.1, RASSF2, SLC23A2, TMEM230, CRLS1, MCM8-AS1, FERMT1, ANKEF1, SLX4IP, AL050403.2, SEL1L2, MACROD2, DSTN, RRBP1, SNX5, MGME1,
PET117, SMIM26, ENSG00000284776, LINC00652, LCDR, RIN2, AL121761.1, CFAP61, CRNKL1, RALGAPA2, KIZ, LINC01726, LOC284788, LOC105372564, PYGB, MCTS2, ENSG00000226239, NOL4L, DNMT3B, MAPRE1, ACTL10, E2F1, PXMP4, CHMP4B, ZNF341-AS1,
AHCY, ITCH, ENSG00000289720, PIGU, TP53INP2, GGT7, ACSS2, TRPC4AP, EDEM2, ENSG00000235214, ENSG00000204183, GDF5, CEP250, RBM39, ENSG00000289872, SCAND1, AL035420.1, AL035420.3, TGIF2, TGIF2-RAB5IF, TLDC2, SAMHD1, AL034422.1, BLCAP, TTI1,
RPRD1B, SNHG11, ACTR5, SACK1D, MAFB, LPIN3, IFT52, Z98752.4, MYBL2, OSER1, OSER1-DT, HNF4A, R3HDML-AS1, TTPAL, SERINC3, AL118522.1, STK4, STK4-DT, ENSG00000283142, LOC101929863, SYS1, SYS1-DBNDD2, PIGT, PCIF1, ELMO2,
SLC2A10, ZMYND8, ENSG00000289848, ENSG00000289895, ARFGEF2, SNAP23P1, PEDS1-UBE2V1, PEDS1, CEBPB-AS1, LINC01270, AL133230.1, BCAS4, ADNP, ADNP-AS1, DPM1, MOCS3, ENSG00000231703, MIR4756, AURKA, CSTF1, ENSG00000124097, RAB22A, ENSG00000291067, ENSG00000215440, ATP5F1E,
ENSG00000289837, PRELID3B, LSM14B, ENSG00000289236, PSMA7, LOC105372710, SLCO4A1, AL357033.1, SLCO4A1-AS1, LINC00659, AL096828.6, YTHDF1, ARFRP1, ZGPAT, ENSG00000273154, ABCC13, HSPA13, NRIP1, MIR99AHG, AP001172.2, CXADR, AP000477.2, MIR155HG, MRPL39, AP001442.1,
APP, APP-DT, AP001596.1, USP16, AF129075.2, CLDN8, MIS18A, SYNJ1, PAXBP1-AS1, IFNAR2, IFNAR2-IL10RB, GART, SON, ENSG00000237945, ATP5PO, CBR1, ENSG00000289001, CBR3-AS1, HLCS, ENSG00000205622, PSMG1, FAM3B, ABCG1, TFF2, AGPAT3,
TRPM2, KRTAP10-7, TSPEAR, SUMO3, SSR4P1, C21orf58, PRMT2, ENSG00000289511, DGCR2, AC004471.1, HIRA, MRPL40, COMT, KLHL22, YDJC, CCDC116, YPEL1, ENSG00000253242, IGLV6-57, IGLV9-49, IGLV1-47, GUSBP11, ENSG00000290440, ZNF70, AL022323.2,
KIAA1671-AS1, HPS4, SRRD, TFIP11, TFIP11-DT, AL020994.1, ENSG00000289489, PITPNB, HSCB, CHEK2, ENSG00000224256, GAS2L1, MTMR3, LOC105372988, LIF-AS1, PES1, TCN2, SELENOM, SLC5A1, FBXO7, ISX, Z82244.1, MB, Z95114.4, MYH9,
FOXRED2, EIF3D, IFT27, MPST, TST, ENSG00000287236, RAC2, MFNG, GCAT, PICK1, CBY1, FAM227A, TOMM22, ENSG00000228274, GTPBP1, SUN2, CBX6, MIEF1, SACK1F, TNRC6B, ST13, XPNPEP3, RBX1, CYB5R3, TSPO,
Z82214.1, ATXN10, LOC124905134, TRMU, TBC1D22A, LINC00898, EPIC1, Z97192.1, ENSG00000226954, BRD1, TUBGCP6, ENSG00000288871, U62317.2, CHKB-DT, TRNT1, LRRN1, EGOT, BHLHE40, RAD18, BRPF1, CAMK1, IL17RE, CRELD1, AC022007.1, IRAK2,
TATDN2, ENSG00000289763, VGLL4, MKRN2, CHCHD4, TMEM43, GRIP2, CAPN7, COL6A4P1, DPH3, OXNAD1, NKIRAS1, ENSG00000289130, THRB, ENSG00000228791, NGLY1, OXSM, KLHL25P1, GPD1L, CMTM6, CNOT10, GLB1, TMPPE, CRTAP, FBXL2,
LOC124909362, UBP1, PDCD6IP, PDCD6IP-DT, LRRFIP2, ENSG00000290046, GOLGA4, GOLGA4-AS1, ITGA9-AS1, DLEC1, OXSR1, ACVR2B, ACVR2B-AS1, ZNF620, AC099541.1, CTNNB1, TRAK1, SS18L2, ENSG00000289558, ENSG00000230084, HHATL, ABHD5, CCDC12, NBEAL2, KIF9,
KLHL18, SCAP, ELP6, SMARCC1, ENSG00000164053, AC134772.1, TREX1, COL7A1, DALRD3, QRICH1, ENSG00000290315, LAMB2, KLHDC8B, GPX1, DAG1, GMPPB, IP6K1, MIR5193, UBA7, MON1A, U73169.1, SEMA3B, ENSG00000232352, IFRD2, RASSF1,
RASSF1-AS1, TMEM115, RBM15B, RAD54L2, ABHD14A-ACY1, ABHD14A, POC1A, ENSG00000242849, GNL3, PBRM1, GLT8D1, SPCS1, ITIH1, PRKCD, AC097015.1, CACNA1D, CHDH, IL17RB, TASOR, DNAH12, DNASE1L3, ABHD6, PXK, PDHB, KCTD6,
AC116036.2, PTPRG, PSMD6, MAGI1-IT1, LRIG1, EOGT, ENSG00000244513, AC134508.2, PDZRN3-AS1, ENSG00000241022, CADM2, VGLL3, CHMP2B, EPHA3, STX19, ARL6, RIOX2, CPOX, ENSG00000244153, DCBLD2, AC091212.1, ENSG00000184220, TBC1D23, AC129803.1, TFG,
TRMT10C, NXPE3, CBLB, ENSG00000288848, LINC01990, CD47, IFT57, MYH15, PHLDB2, AC117509.1, AC026341.1, IGSF11, ARHGAP31-AS1, TIMMDC1, ENSG00000272662, GSK3B-DT, LRRC58, BTNL12P, ILDR1, MIX23, WDR5B, ENSG00000242531, WDR5B-DT, PARP14, HACD2,
ENSG00000239523, OSBPL11, SLC41A3, SLC41A3-AS1, KLF15, ZXDC, PLXNA1, MIR6825, RAB7A, CNBP, LOC105374101, HMCES, AC137695.3, ENSG00000206417, PIK3R4, ASTE1, NEK11, ACP3, RAB6B, AMOTL2, ANAPC13, CEP63, ENSG00000288700, MSL2, STAG1,
STAG1-DT, NCK1, NCK1-DT, ESYT3, CEP70, PIK3CB, COPB2, COPB2-DT, SLC25A36, ZBTB38, ENSG00000279147, TFDP2, TRPC1, AC072028.1, PLOD2, GYG1, HPS3, TM4SF4, ANKUB1, SIAH2, ENSG00000289005, MED12L, P2RY1, DHX36, GMPS,
CCNL1, RSRC1, GFM1, IQCJ-SCHIP1, KPNA4, KRT8P12, PPM1L, ENSG00000260572, SPTSSB, AC112770.1, GOLIM4, TERC, Telomerase-vert, MYNN, LRRC34, LRRIQ4, GPR160, PRKCI, SKIL, TNIK, ENSG00000279673, PLD1, ECT2, LINC00501, ZMAT3,
PIK3CA, ACTL6A, USP13, FXR1, ATP11B, ENSG00000240063, LAMP3, MCF2L2, YEATS2, MAP6D1, DVL3, CAMK2N2, EPHB3, ETV5, DNAJB11, TBCCD1, GPS2P2, ENSG00000289331, ENSG00000290021, P3H2, P3H2-AS1, CCDC50, ENSG00000229155, LINC02028, LOC102724877,
HES1, ENSG00000289385, ENSG00000271483, LSG1, XXYLT1-AS1, XXYLT1, LOC124909475, ACAP2, APOD, TFRC, DYNLT2B, TM4SF19-AS1, ENSG00000272741, UBXN7, RNF168, FBXO45, WDR53, PIGX, CEP19, SENP5, ENSG00000289446, MELTF-AS1, DLG1, DLG1-AS1, RUBCN,
FYTTD1, DRC9, RPL35A, PIGG, ZNF721, AC139887.1, SLC26A1, CTBP1-AS, TACC3, TMEM129, LETM1, FAM193A, SH3BP2, DOK7, STX18, STX18-AS1, JAKMIP1, C4orf50, JAKMIP1-DT, WFS1, MAN2B2, MRFAP1L2, LINC02482, RNA5SP152, WDR1,
ENSG00000289865, BOD1L1, MIR5091, FGFBP1, QDPR, FAM184B, LCORL, PACRGL, ENSG00000289849, CCDC149, SEL1L3, TBC1D19, STIM2, ARAP2, ARAP2-AS1, KLB, UGDH, UGDH-AS1, SMIM14, SMIM14-DT, RBM47, APBB2, TMEM33, ENSG00000249771, GABRA2,
ENSG00000249330, NFXL1, TEC, SLAIN2, FRYL, OCIAD2, SNORA26, DANCR, LOC107986281, MIR4449, FIP1L1, ENSG00000282278, LNX1-AS2, CHIC2, ENSG00000287534, TMEM165, SRD5A3-AS1, AASDH, ENSG00000269921, PAICS, PPAT, SRP72, ENSG00000289393, EPHA5, EPHA5-AS1,
RUFY3, AC009570.1, GRSF1, DCK, COX18, MTHFD2L, AC093677.2, EREG, AREG, BTC, G3BP2, USO1, SCARB2, FAM47E-STBD1, CCNG2, FRAS1, ANXA3, BMP2K-DT, PRKG2-AS1, RASGEF1B, LIN54, HPSE, ARHGAP24, AFF1, C4orf36,
RNU6-112P, HERC6, HERC5, PIGY-DT, NAP1L5, SNCA, ATOH1, PDLIM5, BMPR1B, STPG2, EIF4E, METAP1, DAPP1, LAMTOR3, H2AZ1, ENSG00000245322, ENSG00000248161, NFKB1, AF213884.3, PPA2, PAPSS1, LEF1-AS1, SEC24B, SEC24B-AS1, PLA2G12A,
NDST4, METTL14, METTL14-DT, SEC24D, USP53, ENSG00000178636, ANXA5, CCNA2, AC053545.1, ANKRD50, INTU, HSPA4L, PLK4, MFSD8, ABHD18, PGRMC2, LINC02615, NOCT, RN7SL382P, NDUFC1, NAA15, MGST2, MAML3, SCOC, ELMOD2,
IL15, USP38, GUSBP5, OTUD4, TMEM184C, ENSG00000251298, ARHGAP10, ENSG00000250357, SH3D19, FHIP1A-DT, MIR4453HG, MIR4453, TRIM2, ENSG00000288637, TMEM131L, NAF1, SMIM31, APELA, FAM218A, TMEM192, MSMO1, TLL1, CBR4, ENSG00000251445, ENSG00000198948,
GALNT7-DT, FBXO8, CEP44, SPATA4, SPCS3, SPCS3-AS1, ENSG00000289149, AGA-DT, DCTD, WWC2, WWC2-AS2, STOX2, AC074194.1, ENSG00000271538, ACSL1, SLC25A4, SNX25, ANKRD37, TLR3, KLKB1, MTNR1A, ENSG00000272297, PLEKHG4B, ENSG00000248925, PDCD6,
PDCD6-AHRR, ENSG00000288549, RNA5SP176, MARCHF6, AC092336.1, FBXL7, RETREG1, RETREG1-AS1, MTMR12, RAI14, NADK2, SLC1A3, NIPBL, NIPBL-DT, WDR70, PTGER4, ENSG00000289540, OXCT1, ENSG00000248668, AC008875.3, ENSG00000177738, ENSG00000251131, ANXA2R, ANXA2R-AS1, HMGCS1,
NNT, MRPS30, MRPS30-DT, PARP8, ENSG00000289056, ISL1, ISL1-DT, NDUFS4, SNX18, SLC38A9, ENSG00000248727, PLK2, PART1, ENSG00000273701, ENSG00000275634, ERCC8, NDUFAF2, ENSG00000288936, KIF2A, ENSG00000288643, DIMT1, SREK1IP1, CWC27, TRIM23, TRAPPC13,
SHLD3, ENSG00000248846, ENSG00000248884, AC093523.1, SLC30A5, MRPS27, ANKRA2, UTP15, HEXB, AC116337.4, HMGCR, AC008897.2, IQGAP2, F2RL1, ENSG00000289924, AP3B1, LHFPL2, SERINC5, ENSG00000288741, ZCCHC9, CKMT2-AS1, XRCC4, TMEM167A, RASA1, MEF2C,
ADGRV1, AC093281.2, ARRDC3-AS1, GGCTP1, ERAP1, RGMB, RGMB-AS1, SLCO4C1, ENSG00000272523, ENSG00000289260, APC, TRIM36, SNX24, PPIC, LOC105379158, C5orf63, ENSG00000279446, AC011416.3, ADAMTS19, ENSG00000249421, CHSY3, CDC42SE2, RAPGEF6, FNIP1, ENSG00000273217,
ENSG00000279584, CSF2, P4HA2, AFF4-DT, HSPA4, AC113410.4, FSTL4, SKP1, XTBD1, TXNDC15, PITX1-AS1, SLC25A48, HNRNPA0, CDC23, SIL1, ENSG00000280987, PAIP2, SMIM33, PURA, LOC124900193, ENSG00000254363, CYSTM1, HBEGF, EIF4EBP3, SRA1,
APBB3, SLC35A4, MIR6831, RPL36P11, TMCO6, HARS2, HARS1, PCDHGA3, PCDHGB1, AC005618.3, ARAP3, DELE1, SPRY4, LINC01844, NR3C1, YIPF5, KCTD16, PRELID2, GPR151, AFAP1L1, PCYOX1L, ENSG00000253618, ARHGEF37, RNU6-588P, NDST1,
TNIP1, MFAP3, FAM114A2, MIR378H, LSM11, EBF1, IL12B, ENSG00000249738, TTC1, PWWP2A, WWC1, RARS1, PANK3, RANBP17, FGF18, NEURL1B, AC110011.1, BNIP1, ENSG00000253172, NSG2, SFXN1, CPLX2, CLTB, RNF44, NSD1,
PRR7, TMED9, CLK4, ZNF354A, RUFY1, HNRNPH1, SQSTM1, MRNIP, MRNIP-DT, CNOT6, AC008443.4, WRNIP1, ENSG00000230438, SERPINB6, ENSG00000271361, ENSG00000288612, RIPK1, ENSG00000272277, RPS25P7, ECI2, ECI2-DT, AL136309.4, F13A1, ENSG00000230570, RIOK1,
CAGE1, ENSG00000219993, TFAP2A, SMIM13, TMEM170B, AL022724.2, HIVEP1, EDN1, PHACTR1, GFOD1, SIRT5, 5S_rRNA, DTNBP1, ATXN1, ENSG00000289863, CAP2, NUP153, ENSG00000272269, ENSG00000227803, CDKAL1, GPLD1, GMNN, RIPOR2, H4C2, HFE,
ENSG00000291338, H2BC5, ENSG00000289117, H4C5, H2AC9P, LOC101928743, HMGN4, LOC105374988, ABT1, H2AC11, ZNF204P, ZNF391, AL021918.5, LINC01012, H4C13, ZSCAN16, ENSG00000226314, ZSCAN26, ENSG00000276302, PGBD1, ZSCAN31, ENSG00000289467, ENSG00000290051, LEMD2, SMIM29,
SMIM29-AS1, NUDT3, SRPK1, SRSF3, CDKN1A, DINOL, TBC1D22B, TMEM217, TMEM217B, CCDC167, KCNK5, LRFN2, ENSG00000237947, TAF8, TBCC, CNPY3, ENSG00000287825, RRP36, CUL7, XPO5, POLH, MRPS18A, VEGFA, LINC03040, ENSG00000231881,
HSP90AB1, AARS2, ENPP4, AL035701.1, CYP39A1, SLC25A27, TNFRSF21, ENSG00000164393, EFHC1, FBXO9, LOC128031835, LRRC1-DT, SACK1B, BEND6, PRIM2, PTP4A1, LMBRD1, COL19A1, OGFRL1, ENSG00000229862, SLC17A5, CDC50A, TMEM30A-DT, HMGN3-AS1, HMGN3,
SH3BGRL2, BCKDHB, LINC02542, IBTK, TPBG, ENSG00000286875, SNAP91, SNX14, PNRC1, LYRM2, MAP3K7, FAXC, CCNC, HACE1, ENSG00000271099, CRYBG1, AL356859.1, MTRES1, SEC63, OSTM1, SNX3, ENSG00000286562, AFG1L, CCDC162P, SMPD2,
PPIL6, FIG4, AK9, ENSG00000217041, GTF3C6, DSE, TRAPPC3L, CALHM5, KPNA5, GOPC, CEP85L, MCM9, AL137009.1, AL078600.1, SMPDL3A, TRMT11, KIAA0408, ENSG00000226149, MED23, ENPP3, AL355881.1, HBS1L, LOC124901405, BCLAF1, PEX7,
ENSG00000220412, HEBP2, ENSG00000215878, REPS1, CITED2, PEX3, ADAT2, RNA5SP221, FUCA2, FBXO30, EPM2A-DT, SHPRH, AL138916.1, STXBP5-AS1, ZC3H12D, KATNA1, LATS1, LOC645967, PCMT1, RAET1E, ULBP1, AL450344.3, ZBTB2, AL590867.1, CNKSR3,
LOC101928868, ENSG00000288520, ARID1B, SYNJ2, LINC02901, ENSG00000287656, LPAL2, Z97205.1, C6orf118, SFT2D1, LOC100289495, RPS6KA2, AL606970.1, WDR27, C6orf120, ENSG00000285733, AL596442.2, PRKAR1B, AC073957.1, ENSG00000225981, INTS1, ELFN1-AS1, SNX8, CHST12, LFNG,
GNA12, AC072054.1, ENSG00000287541, ENSG00000235944, ENSG00000291099, EIF2AK1, USP42, FAM220A, SMIM10L3, INTS15, LOC124901582, ZNF316, MIOS, ENSG00000272894, AC007128.2, ENSG00000271526, THSD7A, TMEM106B, CRPPA, TSPAN13, AGR2, LINC02889, MACC1, GIRGL, CDCA7L,
RAPGEF5, IL6-AS1, KLHL7, ENSG00000230658, TRA2A, CCDC126, FAM221A, AC006026.3, OSBPL3, CYCS, LINC03007, NFE2L3, SNX10, LINC02981, ENSG00000253552, HOXA9, AC004549.1, JAZF1, ENSG00000234336, CREB5, CHN2, ENSG00000225264, DPY19L2P3, BMPER, DPY19L1,
ENSG00000287249, ELMO1, STARD3NL, TRG-AS1, VPS41, YAE1-DT, YAE1, ENSG00000188185, ENSG00000289403, COA1, UBE2D4, LINC00957, ENSG00000285596, ENSG00000290758, POLM, POLD2, TMED4, AC004938.2, ZMIZ2, PURB, CCM2, FASTKD4, ADCY1, ENSG00000290107, LINC03211,
TNS3, UPP1, COBL, EGFR, MRPS17, NIPSNAP2, SUMF2, CHCHD2, ZNF107, ZNF273, ZNF92, CRCP, ENSG00000290090, SBDS, AUTS2, SBDSP1, MLXIPL, BUD23, DNAJC30, ENSG00000225969, CLDN4, LIMK1, EIF4H, CCL24, POR,
MIR4651, SNORA14A, TMEM120A, STYXL1, MDH2, ZP3, CCDC146, ENSG00000214439, ENSG00000291121, PTPN12, APTR, PHTF2, TMEM60, SEMA3C, CACNA2D1, PCLO, DMTF1, DMTF1-AS1, ABCB1, AC003991.1, ENSG00000105793, ENSG00000280440, AC002458.1, LRRD1, PEX1,
RBM48, ENSG00000278388, SLC25A13, SEM1, DLX6, ASNS, BRI3, BAIAP2L1, PDAP1, BUD31, PTCD1, CPSF4, ATP5MF, ATP5MF-PTCD1, ZSCAN25, TRIM4, ZKSCAN1, ZNF3, AC073842.1, CASTOR3P, PPP1R35, PPP1R35-AS1, ENSG00000184414, ENSG00000289886, TRIM56,
PLOD3, ZNHIT1, CLDN15, SRPK2, SYPL1, CTB-30L5.1, AC004917.1, BCAP29, AC004839.2, ENSG00000233705, CBLL1, CBLL1-AS1, DNAJB9, THAP5, LOC128031837, FOXP2, TES, ENSG00000279086, CAV2, CAV2-DT, MET, CAPZA2, ENSG00000004866, CTTNBP2, LSM8,
KCND2, ENSG00000289578, FEZF1, FEZF1-AS1, CADPS2, NDUFA5, WASL, WASL-DT, TMEM229A, GPR37, ENSG00000289434, RBM28, RNU7-27P, IMPDH1, SMKR1, MEST, ENSG00000277269, LINC-PINT, MKLN1, ENSG00000273297, AKR1B1, CYREN, AC083862.3, CNOT4, CREB3L2-AS1,
TRIM24, LUC7L2, AC083880.1, TBXAS1, HIPK2, MKRN1, NDUFB2, NDUFB2-AS1, AGK, AGK-DT, OR9A4, ZYX, FAM131B-AS2, EPHA1, TPK1, ZNF398, ZNF282, ZNF746, ATP6V0E2, ATP6V0E2-AS1, GIMAP5, ABCB8, TMUB1, NUB1, ENSG00000239911,
ENSG00000214106, UBE3C, ENSG00000233038, DYNC2I1, FBXO25, LINC02950, AC087269.3, CLDN23, TNKS, AC034111.2, MTMR9, AF131216.4, FAM167A, NEIL2, CTSB, TRMT9B, DLC1, C8orf48, VPS37A, CNOT7, NAT1, PSD3, SH2D4A, INTS10, LZTS1,
GFRA2, NUDT18, REEP4, POLR3D, MIR320A, EGR3, DOCK5, ENSG00000287185, PPP2R2A, DPYSL2, ADRA1A, EPHX2, PBK, LOC100130612, SCARA5, ELP3, ZNF395, RNU6-178P, AC025871.3, AC025871.2, EXTL3, WRN, PURG, TTI2, SNORD13,
AC124067.4, TACC1, ANK1, SPIDR, MCM4, AC064807.2, AC064807.3, RNU6ATAC32P, XKR4, TGS1, TMEM68, RPS20, SNORD54, ENSG00000253603, SDR16C5, ARMC1, SGK3, CPA6, TERF1, RDH10, RPL7, RDH10-AS1, ENSG00000254105, TMEM70, RNU6-1300P,
GDAP1, AC103952.1, HNF4G, ZBTB10, AC009812.1, PAG1, FABP5, ENSG00000254027, SNX16, LINC02235, LRRCC1, RBIS, ENSG00000275103, OSGIN2, PIP4P2, TRIQK, CIBAR1, ESRP1, NDUFAF6, CCNE2, TP53INP1, PLEKHF2, RPL30, ENSG00000288752, RPL19P14,
VPS13B, VPS13B-DT, COX6C, AC105328.1, POLR2K, RNF19A, LOC101927245, EIF3E, EMC2, ENSG00000241385, KCNV1, LINC01609, AC055788.1, ENSG00000281641, CCN3, AC016405.2, TBC1D31, ZHX1, TMEM65, NDUFB9, TATDN1, NSMCE2, WASHC5, TRIB1, PCAT2,
CCAT2, LOC105375754, PVT1, ENSG00000278324, AC100822.1, LOC124902022, ZFAT, TRAPPC9, CHRAC1, DENND3-AS1, THEM6, LNCOC1, ZNF696, ENSG00000272172, PLEC, GRINA, DGAT1, SLC52A2, FBXL6, VPS28, TONSL, PPP1R16A, SLC33A2, COMMD5, SMARCA2,
PUM3, ENSG00000289552, PLPP6, RCL1, LINC02851, AL354707.1, AL161443.1, PTPRD, PTPRD-DT, RPL7AP47, ENSG00000288876, CDCA4P1, TTC39B, PSIP1, BNC2, CNTLN, CDKN2B-AS1, AL449423.1, ELAVL2, AL161628.1, C9orf72, ACO1, RIGI, TZMP1, TOPORS,
ENSG00000288684, NDUFB6, SPINK4, NOL6, UBE2R2, RNU4ATAC11P, UBAP2, RN7SKP114, ENSG00000288949, ENSG00000232983, VCP, UNC13B, GBA2, RGP1, HRCT1, GLIPR2, GNE, GRHPR, FBXO10, DCAF10, SLC25A51, IGFBPL1, ENSG00000237557, ADGRF5P1, ENTREP1,
APBA1, AL162412.1, SMC5, ENSG00000268364, ENSG00000289163, ABHD17B, C9orf85, GDA, LINC01504, ZFAND5, ENSG00000288865, ENSG00000270954, TRPM6, NMRK1, GNA14, PSAT1, RASEF, FRMD3-AS1, HNRNPK, RMI1, AL161447.2, CTSL, SPIN1, LOC124902204, DIRAS2,
SYK, AUH, SPTLC1, CENPP, NOL8, ZNF484, NINJ1, WNK2, AL161729.2, PTCH1, ERCC6L2-AS1, ERCC6L2, HABP4, TMOD1, TSTD2, NCBP1, XPA, TRIM14, TGFBR1, STX17, ENSG00000255145, TEX10, GRIN3A, SLC44A1, RAD23B,
KLF4, CTNNAL1, PTPN3, PTGR1, PTBP3, HSDL2, INIP, SNX30, FKBP15, SLC31A1, BSPRY, AL138895.1, TNFSF15, TNC, PSMD5, PHF19, C5, CNTRL, GGTA1, DAB2IP, RABGAP1, ENSG00000286718, DENND1A, NR6A1, GOLGA1,
SCAI, PPP6C, GAPVD1, AL161731.1, ANGPTL2, ZNF79, LRSAM1, SH2D3C, MIR4672, NAIF1, ZDHHC12, ENSG00000223478, ENDOG, LRRC8A, CRAT, PTPA, AL161785.2, LINC01503, LOC124900275, C9orf78, USP20, GPR107, ENSG00000289226, GPRACR, NCS1,
ASS1, FUBP3, NUP214, AL157938.2, FAM78A, SETX, BARHL1, GTF3C4, DDX31, AK8, SPACA9, RALGDS, SURF4, STKLD1, CACFD1, RXRA, MIR4669, UBAC1, DNLZ, ENSG00000272679, ENSG00000273066, NPDC1, ENTPD2, SAPCD2, MAN1B1,
MAN1B1-DT, MIR3621, SSNA1, ANAPC2, TUBB4B, NELFB, EXD3, NOXA1, ENTPD8, ARSD, STS, PUDP, MIR4767, PNPLA4, ENSG00000285679, ANOS1, TBL1X, PIR, SYAP1, NHS, CDKL5, PDHA1, ACOT9, CXorf58, APOO,
KLHL15, EIF2S3, DYNLT3, ENSG00000238123, BCOR, CXorf38, USP9X, MAOA, JADE3, ENSG00000288759, ZNF81, TBC1D25, WAS, SLC35A2, TFE3, ENSG00000279422, KDM5C, IQSEC2, UBQLN2, ZXDA, KIF4A, PDZD11, LOC105373244, RPS4X, JPX,
ENSG00000274430, ENSG00000276784, SLC16A2, NEXMIF, TAF9B, BRWD3, LOC124905202, SH3BGRL, HMGN5, POF1B, PCDH19, ZMAT1, ARMCX5, ARMCX5-GPRASP2, LL0XNC01-250H12.3, TCEAL3, RNF128, MORC4, TSC22D3, MID2, ACSL4, ENSG00000289365, WDR44, DOCK11, ZCCHC12,
LONRF3, SLC25A5, SLC25A5-AS1, NKAP, ENSG00000282933, ENSG00000101883, NKAPP1, CUL4B, CHCHD2P1, FIRRE, ENSG00000241418, PABIR3, ZNF449, EOLA1-DT, TMEM185A, MTMR1, RENBP, DNASE1L1, FAM50A, FUNDC2, LINC01409, ENSG00000291215, ENSG00000225880, LINC01128, ENSG00000230021,
FAM41C, ENSG00000272438, SAMD11, NOC2L, KLHL17, PLEKHN1, ISG15, AL645608.1, LINC01342, MIR200A, MIR200B, TTLL10, UBE2J2, SCNN1D, ACAP3, PUSL1, INTS11, CPTP, DVL1, AURKAIP1, MRPL20, ENSG00000290854, TMEM52, GABRD, PRKCZ,
PRKCZ-DT, PLCH2, AL139246.4, TNFRSF14, ENSG00000238164, PRXL2B, MEGF6, TPRG1L, AL513320.1, WRAP73, TP73, GFOD3P, C1orf174, LINC01134, RPL22, ICMT, ICMT-DT, HES3, HES2, THAP3, ENSG00000237436, CAMTA1, PER3, ERRFI1, ENSG00000238290,
SLC45A1, SLC2A5, GPR157, MIR34A, MIR34AHG, LNCTAM34A, H6PD, TMEM201, PIK3CD, PIK3CD-AS1, LZIC, NMNAT1, AL357140.2, TMEM274P, RBP7, UBE4B, AL354956.1, DFFA, PEX14, CASZ1, TARDBP, ENSG00000253086, MTOR, UBIAD1, DISP3,
FBXO2, FBXO44, FBXO6, AGTRAP, NPPB, RNU5E-4P, KIAA2013, PLOD1, TNFRSF8, TNFRSF1B, MIR7846, VPS13D, AC254633.1, AADACL3, PRAMEF25, LRRC38, LOC107984918, ENSG00000289380, AL357873.1, TMEM51-AS2, EFHD2, LOC124903852, DNAJC16, DDI2, FBLIM1,
UQCRHL, SPEN, SPEN-AS1, ZBTB17, CLCNKB, FAM131C, ENSG00000291077, SZRD1, RPL22P3, CROCCP3, RNU1-1, AL137802.2, MST1L, ENSG00000290851, RNU1-2, BX284668.6, ENSG00000290122, MFAP2, ATP13A2, ENSG00000288636, PADI2, LINC02783, RCC2, ARHGEF10L, ACTL8,
KLHDC7A, ALDH4A1, IFFO2, MRTO4, EMC1, AKR7L, AKR7A3, HTR6, TMCO4, PLA2G2A, PLA2G2C, LOC124903871, ENSG00000289402, PINK1, MIR6084, KIF17, SH2D5, AL663074.1, ENSG00000236073, EIF4G3, AL031005.2, ECE1, NBPF3, LINC02596, LDLRAD2,
HSPG2, ENSG00000283234, WNT4, ENSG00000285873, EPHB2, AL512444.1, KDM1A, LUZP1, ENSG00000289014, HNRNPR, TCEA3, E2F2, ID3, PITHD1, ELOA-AS1, LYPLA2, ENSG00000289835, FUCA1, SRSF10, IL22RA1, IFNLR1, ENSG00000232298, RCAN3, RPL26P8, SRRM1,
MIR4425, TMEM50A, LDLRAP1, MAN1C1, SELENON, MTFR1L, AL020996.1, PAQR7, STMN1, MIR3917, PDIK1L, ZNF593, C1orf232, CEP85, LOC124904769, PIGV, NUDC, TRNP1, MAP3K6, CD164L2, ENSG00000231207, AHDC1, IFI6, RPA2, SESN2,
RNU6ATAC27P, RCC1, SNHG3, ENSG00000231468, YTHDF2, ENSG00000289291, AL009181.1, EPB41, PTPRU, MATN1-AS1, LAPTM5, SDC3, RN7SL371P, SNRNP40, ZCCHC17, SERINC2, ENSG00000284543, HCRTR1, COL16A1, AL354919.2, KHDRBS1, KPNA6, IQCC, ENSG00000224066, EIF3I,
TMEM234, ENSG00000290045, MTMR9LP, LCK, ENSG00000254553, ZBTB8B, ZBTB8A, SYNC, HPCA, AL031602.2, A3GALT2, ENSG00000233246, ZSCAN20, GJB4, GJB3, DLGAP3, AGO1, TRAPPC3, MAP7D1, MNMIP1, EVA1B, LSM10, OSCP1, CSF3R, ZC3H12A,
LITATS1, MIR6732, SNIP1, RSPO1, CDCA8, INPP5B, UTP11, POU3F1, MIR3659HG, MIR3659, NDUFS5, BMP8A, HPCAL4, BMP8B, LOC101929536, LOC130932201, LINC02811, MFSD2A, RLF, ZMPSTE24, ENSG00000259943, ENSG00000213172, GTF2F2P2, NFYC, ENSG00000272145,
KCNQ4, AC119677.1, CTPS1, ENSG00000204060, ENSG00000287587, GUCA2A, ZMYND12, PPCS, ENSG00000288955, AL139289.3, ELOVL1, ENSG00000288772, HYI, HYI-AS1, PTPRF, KDM4A, ENSG00000284989, ENSG00000236200, ARTN, DPH2, ATP6V0B, ENSG00000285649, CCDC24, KLF17, ERI3,
RNU5F-1, RNU5D-1, KIF2C, RNU5E-6P, ZSWIM5, GPBP1L1, TMEM69, POMGNT1, NSUN4, ENSG00000291138, DMBX1, MKNK1-AS1, KNCN, MOB3C, EFCAB14, CYP4A11, LINC00853, ENSG00000225506, STIL, CMPK1, ENSG00000291246, AGBL4, DMRTA2, AL049637.2, ENSG00000290102,
AC104170.2, NRDC, KTI12, AL445685.1, ENSG00000285839, TXNDC12, BTF3L4, ZFYVE9, ENSG00000213735, ENSG00000237663, ENSG00000224680, ORC1, PRPF38A, TUT4, ZYG11B, ZYG11A, LRP8, ENSG00000225675, ENSG00000230138, GLIS1, YIPF1, IFT25, LRRC42, TCEANC2, TMEM59,
MIR4781, AL357673.2, MRPL37, CYB5R5, SSBP3, DHCR24, ENSG00000233203, AC096536.2, TMEM61, LOC105378736, PCSK9, USP24, MIR4422HG, PRKAA2, TACSTD2, FGGY, HSD52, HOOK1, NFIA, NFIA-AS1, AC099791.3, USP1, DOCK7, DOCK7-DT, LINC00466,
FOXD3, FOXD3-AS1, MIR6068, ENSG00000116652, ROR1, ENSG00000234784, JAK1, LINC01359, AK4, LEPR, LEPROT, PDE4B, DNAI4, ENSG00000289394, SLC35D1, SERBP1, GADD45A, DIRAS3, WLS, DEPDC1, DEPDC1-AS1, ANKRD13C-DT, CTH, PTGER3, ZRANB2,
ZRANB2-DT, NEGR1, ACADM, ENSG00000230863, PIGK, ENSG00000289212, AK5, USP33, GIPC2, PTGFR, ADGRL2, LINC01361, SAMD13, MCOLN3, SYDE2, DDAH1, AC092807.3, ZNHIT6, SELENOF, LINC01140, LMO4, ENSG00000286758, PKN2, PKN2-AS1, LOC105378842,
LRRC8B, AL596214.1, LRRC8C, LRRC8C-DT, ENSG00000271949, ENSG00000287406, ENSG00000287372, AC092805.1, ENSG00000225446, LINC02609, CDC7, EPHX4, ENSG00000289483, LPCAT2BP, GFI1, FNBP1L, MIR760, AL049796.1, DNTTIP2, GCLM, ABCD3, AC118469.2, F3, ENSG00000288736, SLC44A3,
TLCD4, TLCD4-RWDD3, RWDD3, RWDD3-DT, ENSG00000230434, SNX7, PLPPR4, AL589990.1, AC093157.2, DPH5, DPH5-DT, NTNG1, VAV3, VAV3-AS1, ENSG00000226822, PRPF38B, ENSG00000290126, STXBP3, GPSM2, CLCC1, WDR47, ENSG00000228054, AL356488.2, SCARNA2, MYBPHL,
GNAI3, ENSG00000290117, GNAT2, GSTM4, AL450468.1, AL450468.2, CSF1, AHCYL1, STRIP1, LOC105378895, SLC16A4, KCNA2, ENSG00000225672, CEPT1, DRAM2, CHI3L2, WDR77, ATP5PB, DDX20, LOC101928718, CTTNBP2NL, WNT2B, RHOC, PPM1J, ENSG00000261595,
TAFA3, RSBN1, AL137856.1, BCL2L15, HIPK1, HIPK1-AS1, BCAS2, DENND2C, CSDE1, TSPAN2, NGF, ENSG00000274468, VANGL1, ATP1A1, ATP1A1-AS1, CD58, REG4, NOTCH2, ENSG00000223804, ENSG00000290569, LOC124904631, NBPF8, NBPF26, NOTCH2NLR, RNVU1-19,
AC253572.2, ENSG00000226067, RNVU1-4, AC244453.2, SRGAP2C, RUMY2, RNVU1-15, NBPF15, RNVU1-26, ENSG00000290121, RNVU1-2A, RNVU1-28, LINC01145, ENSG00000281571, NBPF20, GPHRA, NBPF25P, PDZK1, PIAS3, PEX11B, GNRHR2, LIX1L, RNVU1-6, ENSG00000233396, AC239799.2,
LOC124904613, ENSG00000287978, ENSG00000291242, NBPF12, RNVU1-8, FMO5, ACP6, AC241644.3, GPHRB, NBPF11, RNVU1-22, RNVU1-21, MIR5087, RNVU1-1, RNVU1-2, MIR6077, RNVU1-3, ENSG00000274020, ENSG00000280649, ENSG00000285062, RNVU1-27, PDE4DIP, NBPF9, AC242842.1, ENSG00000284964,
LINC00869, ENSG00000206828, LOC124904411, H3C13, SF3B4, MTMR11, RPL6P31, PLEKHO1, RNU2-17P, APH1A, C1orf54, MRPS21, RPRD2, MIR4257, CERS2, PRUNE1, BNIPL, GABPB2, SEMA6C, ENSG00000289288, TIPE2, PI4KB, AL391069.3, POGZ, CGN,
SNX27, AL391335.1, RIIAD1, C2CD4D, FLG-AS1, SPRR1A, PRR9, PGLYRP3, S100A9, S100A8, S100A6, S100A3, S100A1, S100A13, ILF2, INTS3, SLC27A3, GATAD2B, LOC101928059, DENND4B, ENSG00000289935, JTB, JTB-DT, RPS27, NUP210L,
TPM3, UBAP2L, LTAP1, HAX1, ATP8B2, IL6R, UBE2Q1, KCNN3, PYGO2, ENSG00000271380, FLAD1, LENEP, ADAM15, EFNA4, EFNA4-EFNA3, DPM3, TRIM46, KRTCAP2, MUC1, THBS3, GBA1, ENTREP3, SCAMP3, CLK2, RUSC1,
RUSC1-AS1, DAP3, YY1AP1, ENSG00000203761, GON4L, LOC124904686, KHDC4, ARHGEF2, LAMTOR2, UBQLN4, LMNA, SLC25A44, BGLAP, PAQR6, SMG5, RHBG, AL139130.1, ENSG00000288835, HAPLN2, NES, AL590666.4, PRCC, NTRK1, ETV3, AL138900.1,
CD1D, ENSG00000227295, AL138899.1, OR10T2, OR10J2P, OR10J6P, DUSP23, SNHG28, LOC124904434, PIGM, IGSF8, DCAF8-DT, PEX19, COPA, NCSTN, VANGL2, SLAMF7, LY9, ITLN1, ENSG00000228917, B4GALT3, MIR5187, PCP4L1, AL592295.4, RNU6-481P,
ENSG00000215840, AL831711.1, FCGR2A, HSPA6, ATF6, ATF6-DT, OLFML2B, ENSG00000254706, C1orf226, HSD17B7, PBX1-AS1, RXRG, FAM78B, ENSG00000234142, POGK, MAEL, ILDR2, GPA33, STYXL2, RPS17P6, POU2F1, ENSG00000272205, CD247, AL359962.3, CREG1,
Z99943.1, ENSG00000250762, MPC2, GPR161, SFT2D2, LOC101928565, LINC00970, LOC101928596, ENSG00000285622, ENSG00000289466, FIRRM, METTL18, PRRX1, METTL13, Z97198.1, TNFSF4, PRDX6, PRDX6-AS1, ZBTB37, GAS5, RC3H1, RABGAP1L-AS1, CACYBP, LOC105371622, MRPS14
